Organism: Mus musculus
Source: miEAA, miRWalk GO mature

microRNAs (6):
mmu-let-7b-5p, mmu-miR-143-3p, mmu-miR-145a-5p, mmu-miR-24-3p, mmu-miR-340-5p, mmu-miR-541-5p

microRNA set: GO0090303 positive regulation of wound healing
